# testis (part 6 of 12)

Organism: Mus musculus
Source: Alliance of Genome Resources curated wild-type expression
Aspect: anatomical structure

Genes expressed here, continued:
- Mir92-2: (TS28, RT-PCR) PMID:17597072
- Zdhhc8: (TS28, RT-PCR) PMID:14614146
- Gatad2b (GATA zinc finger domain containing 2B): (TS23, RNA in situ)
- Il6ra: (TS28, knock-in reporter) PMID:24194600
- Prkar2b: (TS23, RNA in situ) PMID:21267068
- Cfl2 (cofilin 2, muscle): (TS28, northern) PMID:11809832
- Tfap2c: (TS23, RT-PCR) PMID:20962249; (TS21, RT-PCR) PMID:20962249
- C1qbp: (TS20, RNA in situ) PMID:19334288; (TS20, RNA in situ)
- Rnf220: (TS23, RNA in situ)
- Zfp316: (TS23, RNA in situ)
- Polr3f: (TS23, RNA in situ) PMID:21267068
- Pdk1: (TS28, knock-in reporter) PMID:24194600
- Zfp397: (TS23, RNA in situ)
- Prune1: (TS28, knock-in reporter) PMID:24194600
- Oas1a: (TS28, knock-in reporter) PMID:24194600
- Tyms: (TS28, knock-in reporter) PMID:24194600
- Ranbp2: (TS28, RT-PCR) PMID:11353387; (TS28, knock-in reporter) PMID:24194600
- Col16a1: (TS28, RNA in situ); (TS20, RNA in situ)
- Recql4: (TS28, knock-in reporter) PMID:24194600; (TS28, northern) PMID:19720120
- Snrnp70: (TS20, RNA in situ)
- Fgfr4: (TS28, knock-in reporter) PMID:24194600
- Cfap144: (TS28, northern) PMID:30279523; (TS28, western) PMID:30279523; 2 more
- Zyx: (TS23, RNA in situ)
- Rab3gap2: (TS28, knock-in reporter) PMID:24194600
- Wdr31: (TS23, RNA in situ) PMID:21267068
- Taf7l: (TS23, RNA in situ); (TS20, RT-PCR) PMID:19864314; 2 more
- Bcar3: (TS22, RT-PCR) PMID:21654156; (TS20, RT-PCR) PMID:21654156; 1 more
- Zfp385a: (TS23, RNA in situ)
- Cdh10: (TS28, knock-in reporter) PMID:24194600; (TS28, RT-PCR) PMID:8879495; 2 more
- Ranbp1 (RAN binding protein 1): (TS28, RT-PCR) PMID:14614146
- Bin3: (TS24, RT-PCR) PMID:17332066; (TS27, RT-PCR) PMID:17332066; 2 more
- Stk38: (TS28, knock-in reporter) PMID:24194600
- Slc22a5: (TS28, western) PMID:11010964; (TS28, RT-PCR) PMID:11010964
- Ovol1: (TS23, RNA in situ); (TS28, knock-in reporter) PMID:24194600
- Osbpl8: (TS28, RT-PCR) PMID:27399837; (TS28, RT-PCR) PMID:12215260
- Larp7: (TS26, RT-PCR) PMID:8842733; (TS28, RT-PCR) PMID:8842733
- Ift88: (TS28, knock-in reporter) PMID:24194600; (TS28, northern) PMID:8608416
- Arid3a: (TS20, RNA in situ); (TS23, RNA in situ); 2 more
- Flrt3: (TS28, northern) PMID:16872596
- Kcnh1: (TS28, RT-PCR)
- Cdkn1c: (TS28, northern) PMID:7729684; (TS24, RT-PCR) PMID:28107452; 6 more
- Kdm8 (lysine (K)-specific demethylase 8): (TS28, knock-in reporter) PMID:24194600
- Hdac1: (TS28, western) PMID:33961623; (TS28, RT-PCR) PMID:24982181
- Ikbkb: (TS23, RNA in situ)
- Tspo: (TS28, immunohistochemistry) PMID:24040265; (TS28, RT-PCR) PMID:14630713; 1 more
- Pcyt2: (TS28, RT-PCR) PMID:24703999
- Crbn: (TS28, knock-in reporter) PMID:24194600
- Kiz: (TS28, western) PMID:18423593; (TS28, immunohistochemistry) PMID:18423593; 5 more
- Pgr: (TS23, RNA in situ)
- Myh14: (TS28, western) PMID:14594953; (TS28, RT-PCR) PMID:14594953; 1 more
- D11Pas78: (TS28, RT-PCR) PMID:12383505
- AI837181: (TS28, knock-in reporter) PMID:24194600
- Wnt4: (TS24, RT-PCR) PMID:21084449; (TS21, RT-PCR) PMID:17041600; 28 more
- Grin2c: (TS23, RNA in situ)
- Arnt: (TS23, RNA in situ); (TS28, northern) PMID:8657146; 2 more
- Gmcl1: (TS22, RNA in situ) PMID:10727854; (TS28, northern) PMID:10448096
- Ahctf1: (TS28, northern) PMID:11952839; (TS23, RNA in situ); 1 more
- Vhl: (TS24, RNA in situ) PMID:8521303
- Ndrg1 (N-myc downstream regulated gene 1): (TS23, RNA in situ); (TS28, RT-PCR) PMID:25664690; 1 more
- Mael: (TS28, western) PMID:19345099
- Nsd1: (TS28, RT-PCR) PMID:24982181; (TS23, RNA in situ)
- Calca: (TS28, RT-PCR) PMID:19062206; (TS25, RT-PCR) PMID:19062206; 1 more
- Grk4: (TS28, northern) PMID:10506199
- Idh1: (TS23, RNA in situ) PMID:21267068
- Cpn1: (TS28, knock-in reporter) PMID:24194600
- Lgals3bp: (TS28, RT-PCR)
- Arap1: (TS28, knock-in reporter) PMID:24194600
- C3: (TS28, knock-in reporter) PMID:24194600
- Fcrl6: (TS28, knock-in reporter) PMID:24194600
- Tubb3: (TS28, RT-PCR) PMID:20466094
- Slc29a4: (TS28, knock-in reporter) PMID:24194600
- Vamp4 (vesicle-associated membrane protein 4): (TS21, immunohistochemistry) PMID:18321981
- Sema3c: (TS23, RNA in situ)
- Tapbp: (TS28, RT-PCR) PMID:15112104
- Cyp2f2: (TS28, RT-PCR) PMID:12745259
- Pkd1l3: (TS28, northern) PMID:16805797; (TS28, RT-PCR) PMID:16805797
- Mrpl30: (TS28, RT-PCR) PMID:32987154
- Map2k1: (TS28, RT-PCR) PMID:24982181
- Miga1: (TS28, knock-in reporter) PMID:24194600
- Efhb (EF hand domain family, member B): (TS28, RT-PCR) PMID:15112104
- Mir382: (TS28, RT-PCR) PMID:29337408
- Ppargc1a: (TS21, RT-PCR) PMID:19864314; (TS20, RT-PCR) PMID:19864314
- Exosc7: (TS28, RT-PCR) PMID:37940010
- Magi1: (TS28, northern) PMID:9395497
- Ghr: (TS28, knock-in reporter) PMID:24194600; (TS28, RT-PCR)
- Il6st: (TS22, western) PMID:12900446; (TS28, immunohistochemistry) PMID:11599050; 2 more
- Hspa1l: (TS28, RT-PCR) PMID:16024815; (TS28, RT-PCR) PMID:24045954; 3 more
- Zfa-ps: (TS28, northern) PMID:1691708; (TS28, RNase protection) PMID:1691708; 1 more
- Il1a: (TS28, knock-in reporter) PMID:24194600
- Ell: (TS28, northern) PMID:9037066
- Dmpk: (TS28, RT-PCR) PMID:9158137
- Adamts4: (TS28, RT-PCR); (TS28, knock-in reporter) PMID:24194600
- Bcl11b: (TS28, RT-PCR) PMID:24982181; (TS28, RT-PCR) PMID:10744719; 1 more
- Inpp5a: (TS28, RT-PCR) PMID:26051944
- Casp9: (TS28, northern) PMID:9708736
- Zrsr2: (TS28, RT-PCR)
- Adgrg1 (adhesion G protein-coupled receptor G1): (TS23, RNA in situ) PMID:21267068
- Eef1akmt2: (TS28, knock-in reporter) PMID:24194600
- Prep: (TS28, knock-in reporter) PMID:24194600
- Prss40: (TS28, knock-in reporter) PMID:24194600
- Rps6ka2: (TS28, western) PMID:10430666; (TS28, northern) PMID:10430666
- Obox6: (TS23, RNA in situ)
- Nrarp: (TS28, northern) PMID:11783997
- Amigo2: (TS28, RT-PCR) PMID:12629050
- Wdfy2: (TS23, RNA in situ)
- Hemgn: (TS28, knock-in reporter) PMID:24194600
- Sox2ot: (TS28, RT-PCR) PMID:19767420
- Ints10: (TS28, knock-in reporter) PMID:24194600; (TS20, RNA in situ); 1 more
- Slc1a4: (TS28, RT-PCR) PMID:15631009
- Aff1: (TS28, northern) PMID:9365243; (TS28, northern) PMID:9880680; 1 more
- Cdk5rap1 (CDK5 regulatory subunit associated protein 1): (TS23, RNA in situ) PMID:21267068
- Dsg1a: (TS28, RT-PCR) PMID:12787123
- Morf4l2: (TS23, RNA in situ); (TS28, northern) PMID:15923606
- Dazap1: (TS23, RT-PCR) PMID:11604102; (TS28, northern) PMID:11604102; 4 more
- Scn9a: (TS28, RT-PCR)
- Acp2: (TS28, northern) PMID:1506664
- Hpgds: (TS20, RT-PCR) PMID:21887724
- Pum2: (TS28, RT-PCR) PMID:26391954; (TS28, knock-in reporter) PMID:24194600
- Pcgf1: (TS23, RNA in situ); (TS28, northern) PMID:11287196; 1 more
- Yeats4: (TS23, RNA in situ)
- Rnf25: (TS28, knock-in reporter) PMID:24194600; (TS23, RNA in situ)
- Kmt2c: (TS28, RT-PCR) PMID:16459028
- Frmd4b: (TS28, knock-in reporter) PMID:24194600
- Pcgf2: (TS28, knock-in reporter) PMID:24194600
- Cd22 (CD22 antigen): (TS28, knock-in reporter) PMID:24194600; (TS28, RT-PCR)
- Ctso: (TS28, knock-in reporter) PMID:24194600
- Gad1: (TS28, RT-PCR); (TS28, RT-PCR) PMID:25322942
- Vil1: (TS28, RT-PCR)
- Hspg2: (TS28, RT-PCR); (TS28, RT-PCR) PMID:9337134
- Magea8: (TS22, RT-PCR); (TS28, RT-PCR); 1 more
- Emx2: (TS22, RT-PCR) PMID:15533830; (TS21, RT-PCR) PMID:15533830; 4 more
- Ryk: (TS28, RT-PCR); (TS28, northern) PMID:8346215; 1 more
- Ezh2: (TS28, northern) PMID:8861097; (TS21, RT-PCR) PMID:28254491; 4 more
- Pate2: (TS28, knock-in reporter) PMID:24194600
- Pimreg (PICALM interacting mitotic regulator): (TS28, northern) PMID:19383357
- Snhg3: (TS28, RT-PCR) PMID:24048575; (TS27, RT-PCR) PMID:24048575; 2 more
- Nfix: (TS23, RNA in situ); (TS28, northern) PMID:9056636
- Pigp: (TS28, RT-PCR) PMID:12466854
- Zfp764: (TS23, RNA in situ)
- Robo4: (TS23, RNA in situ)
- Gtf2h2: (TS23, RNA in situ)
- Twist2: (TS28, knock-in reporter) PMID:24194600
- Upk1b: (TS23, RNA in situ)
- H2-Q10: (TS28, RT-PCR) PMID:18416856; (TS28, knock-in reporter) PMID:24194600
- Hoxa3: (TS28, RT-PCR); (TS23, RNA in situ)
- Lbp: (TS28, knock-in reporter) PMID:24194600
- Vax1: (TS28, knock-in reporter) PMID:24194600
- Zfp146: (TS23, RNA in situ)
- Gsx2: (TS23, RNA in situ)
- Rab11fip3: (TS28, RT-PCR) PMID:17089410
- Ccdc180: (TS28, knock-in reporter) PMID:24194600
- Ndst1: (TS28, RT-PCR) PMID:11087757
- Nr3c2: (TS23, RNA in situ)
- Plpp3: (TS28, knock-in reporter) PMID:24194600
- Knop1: (TS28, knock-in reporter) PMID:24194600
- Cstdc2: (TS28, RT-PCR) PMID:18391548
- Sirt1 (sirtuin 1): (TS28, northern) PMID:12482959; (TS28, RT-PCR) PMID:24982181; 3 more
- Atrx (ATRX, chromatin remodeler): (TS22, immunohistochemistry) PMID:21427128; (TS28, western) PMID:21427128
- Aldh1l1: (TS28, knock-in reporter) PMID:24194600; (TS23, RNA in situ) PMID:21267068
- Tle2: (TS28, northern) PMID:11486032
- Gnpda2: (TS28, knock-in reporter) PMID:24194600
- Zfp207: (TS23, RNA in situ); (TS28, knock-in reporter) PMID:24194600
- Sdc4: (TS23, RNA in situ)
- Plcb2: (TS28, knock-in reporter) PMID:24194600; (TS23, RNA in situ)
- Rbm4: (TS23, RNA in situ)
- Tek: (TS28, northern) PMID:8395828
- Grcc10: (TS28, knock-in reporter) PMID:24194600
- Pram1: (TS28, knock-in reporter) PMID:24194600
- Ctnnd1: (TS28, northern) PMID:1334250
- Ikzf5 (IKAROS family zinc finger 5): (TS23, RNA in situ); (TS28, knock-in reporter) PMID:24194600
- Pigm: (TS28, knock-in reporter) PMID:24194600
- S1pr2: (TS23, RNA in situ); (TS28, northern) PMID:9931453; 1 more
- Ush1c: (TS28, RT-PCR) PMID:15461667
- Gask1b: (TS22, RNA in situ) PMID:18956345
- Klhl42 (kelch-like 42): (TS23, RNA in situ)
- Ift74: (TS28, knock-in reporter) PMID:24194600
- Cdca5: (TS28, knock-in reporter) PMID:24194600
- St3gal4: (TS28, RT-PCR) PMID:10381338; (TS28, northern) PMID:9184827
- Nup50 (nucleoporin 50): (TS20, immunohistochemistry) PMID:26515778; (TS28, northern) PMID:10891500; 3 more
- Bend7: (TS28, knock-in reporter) PMID:24194600
- Carnmt1 (carnosine N-methyltransferase 1): (TS28, RT-PCR) PMID:37612136
- Capn11 (calpain 11): (TS28, RT-PCR) PMID:10559499
- Sstr3: (TS28, RT-PCR)
- Rtn4ip1: (TS28, knock-in reporter) PMID:24194600
- Hsd17b3: (TS22, RT-PCR) PMID:32274496; (TS21, RT-PCR) PMID:32274496; 8 more
- Maob: (TS28, western) PMID:12900932
- Sox4os: (TS28, RT-PCR) PMID:26802803
- Wsb2: (TS27, RT-PCR) PMID:17504919; (TS28, knock-in reporter) PMID:24194600; 5 more
- Zfp27: (TS28, northern) PMID:3143103; (TS23, RNA in situ)
- Zfp553: (TS23, RNA in situ)
- Apbb2: (TS28, knock-in reporter) PMID:24194600
- Mlf1: (TS28, western) PMID:15116101
- Dcaf4: (TS23, RNA in situ) PMID:21267068
- Izumo1r: (TS28, RT-PCR) PMID:11111049; (TS28, knock-in reporter) PMID:24194600
- Taf11: (TS23, RNA in situ)
- Clgn: (TS28, RT-PCR) PMID:15546883; (TS28, RT-PCR)
- Lrrcc1: (TS28, knock-in reporter) PMID:24194600
- Plpp7: (TS28, RT-PCR) PMID:33514739
- Appl2: (TS28, western) PMID:20665729
- Zmiz1: (TS21, RNA in situ) PMID:19931425; (TS20, RT-PCR) PMID:19931425; 4 more
- Hip1: (TS28, western) PMID:11604514
- Noa1: (TS28, northern) PMID:16380119
- Trak2: (TS23, RNA in situ)
- Rtraf: (TS28, knock-in reporter) PMID:24194600
- Adora2b (adenosine A2b receptor): (TS28, RT-PCR); (TS28, knock-in reporter) PMID:24194600
- Septin14: (TS28, RT-PCR) PMID:22575789
- Ficd: (TS28, knock-in reporter) PMID:24194600
- Atrip (ATR interacting protein): (TS28, knock-in reporter) PMID:24194600
- Slc22a4: (TS28, RT-PCR) PMID:11010964; (TS28, western) PMID:11010964
- 2610028H24Rik: (TS28, RT-PCR) PMID:12466854
- Wbp1l (WW domain binding protein 1 like): (TS28, knock-in reporter) PMID:24194600
- Cnppd1: (TS28, knock-in reporter) PMID:24194600
- Nedd8: (TS28, northern) PMID:15183309
- Col18a1: (TS28, knock-in reporter) PMID:24194600; (TS23, RNA in situ); 4 more
- Klhl9: (TS23, RNA in situ)
- Abca1: (TS28, knock-in reporter) PMID:24194600
- Coq8b: (TS28, knock-in reporter) PMID:24194600
- Zfp354b (zinc finger protein 354B): (TS23, RNA in situ)
- Xpnpep3: (TS28, knock-in reporter) PMID:24194600
- Dr1: (TS23, RNA in situ)
- Spata22: (TS28, western) PMID:26742488; (TS28, knock-in reporter) PMID:24194600; 1 more
- Mrpl40 (mitochondrial ribosomal protein L40): (TS28, RT-PCR) PMID:14614146; (TS28, RT-PCR) PMID:32987154
- Bola1: (TS28, knock-in reporter) PMID:24194600
- Shisa6: (TS28, RT-PCR) PMID:34686326
- Zfp36: (TS23, RNA in situ); (TS28, RT-PCR)
- Aplp1: (TS28, northern) PMID:7539437
- Phyh: (TS28, northern) PMID:10686344
- Ubxn2a: (TS28, knock-in reporter) PMID:24194600
- Il17rd: (TS28, knock-in reporter) PMID:24194600
- Map2k7: (TS23, RNA in situ); (TS28, northern) PMID:9405446; 1 more
- Ezr: (TS28, RT-PCR)
- Fmn1: (TS28, RT-PCR) PMID:26272686; (TS28, northern) PMID:2392150; 4 more
- Rexo2: (TS28, knock-in reporter) PMID:24194600
- Etd: (TS28, RT-PCR) PMID:12617826; (TS28, RT-PCR) PMID:25725066; 7 more
- C9: (TS28, knock-in reporter) PMID:24194600
- Toporsl (topoisomerase I binding, arginine/serine-rich like): (TS28, knock-in reporter) PMID:24194600
- Epc1: (TS28, northern) PMID:9735366
- Prkci: (TS24, RNA in situ) PMID:16931174
- Zfp369: (TS23, RNA in situ)
- Mrps34: (TS28, RT-PCR) PMID:32987154
- Plod1: (TS28, RT-PCR) PMID:11157981
- Rab36: (TS28, knock-in reporter) PMID:24194600
- Zfp81: (TS28, RT-PCR) PMID:15112104
- Adamtsl4: (TS28, RT-PCR) PMID:12706885
- Fstl1: (TS28, knock-in reporter) PMID:24194600; (TS28, RT-PCR) PMID:20861081
- Dsc3 (desmocollin 3): (TS28, knock-in reporter) PMID:24194600
- Khdrbs1: (TS28, RT-PCR) PMID:18321792
- Ocrl: (TS28, northern) PMID:9593760; (TS28, western) PMID:9593760
- Rassf8: (TS23, RNA in situ); (TS28, knock-in reporter) PMID:24194600
- Nsmaf: (TS23, RNA in situ) PMID:21267068; (TS23, RNA in situ)
- Nub1: (TS28, knock-in reporter) PMID:24194600
- Chrdl2: (TS28, northern) PMID:14660436
- Casp4: (TS28, knock-in reporter) PMID:24194600
- Heyl: (TS23, RNA in situ); (TS28, knock-in reporter) PMID:24194600
- Reln: (TS22, RNA in situ) PMID:9337136; (TS20, RNA in situ)
- Bco1: (TS28, northern) PMID:11418584; (TS28, northern) PMID:11092891; 2 more
- Mrtfa: (TS28, northern) PMID:12397177
- Nusap1: (TS28, northern) PMID:20807801; (TS28, RT-PCR) PMID:20807801; 1 more
- Zic5 (zinc finger protein of the cerebellum 5): (TS23, RNA in situ)
- Wfikkn2 (WAP, follistatin/kazal, immunoglobulin, kunitz and netrin domain containing 2): (TS28, RT-PCR) PMID:12595574
- Crim1: (TS23, RNA in situ); (TS28, knock-in reporter) PMID:17106887; 1 more
- Atl2: (TS28, knock-in reporter) PMID:24194600; (TS23, RNA in situ) PMID:21267068
- Cyp4f14: (TS28, RT-PCR) PMID:12745259
- Lig3: (TS28, RT-PCR) PMID:12383505
- Suv39h2: (TS28, northern) PMID:11094092; (TS28, western) PMID:11094092
- Pibf1: (TS28, knock-in reporter) PMID:24194600
- Cib2: (TS28, knock-in reporter) PMID:24194600; (TS28, knock-in reporter) PMID:28663585
- Zfp459: (TS28, knock-in reporter) PMID:24194600
- Mpo: (TS28, knock-in reporter) PMID:24194600
- Kcnj5 (potassium inwardly-rectifying channel, subfamily J, member 5): (TS28, RT-PCR)
- Ccdc39: (TS28, knock-in reporter) PMID:24194600
- Hectd1 (HECT domain E3 ubiquitin protein ligase 1): (TS28, RT-PCR) PMID:31301385
- Zfp626: (TS23, RNA in situ)
- Aym1: (TS28, western) PMID:15531368; (TS28, RT-PCR) PMID:15531368; 2 more
- Gkap1: (TS28, knock-in reporter) PMID:24194600
- Gstt2: (TS28, RT-PCR)
- Celf6: (TS28, northern) PMID:17393433; (TS28, knock-in reporter) PMID:24194600
- Acsm2: (TS28, knock-in reporter) PMID:24194600
- Phf12: (TS28, northern) PMID:11390640; (TS23, RNA in situ)
- Krt18: (TS20, immunohistochemistry) PMID:9810706
- Pla2g2e: (TS28, northern) PMID:10531313; (TS28, knock-in reporter) PMID:24194600
- Mageh1: (TS22, RT-PCR); (TS26, RT-PCR); 1 more
- Arhgef6: (TS28, northern) PMID:12799088
- Ndst4: (TS28, RT-PCR) PMID:11087757
- Bmpr1a: (TS28, northern) PMID:7750489; (TS23, RNA in situ); 5 more
- Akr1c12: (TS20, RNA in situ)
- Fktn: (TS28, northern) PMID:12408965; (TS28, RT-PCR) PMID:12408965
- Cfi: (TS28, knock-in reporter) PMID:24194600; (TS28, RT-PCR)
- Ano1: (TS23, RNA in situ); (TS28, RNA in situ)
- Pim1: (TS28, northern) PMID:9294606; (TS28, northern) PMID:15199164
- Mrps24: (TS28, RT-PCR) PMID:32987154
- Ddrgk1: (TS28, knock-in reporter) PMID:24194600
- Gjb5: (TS25, RT-PCR) PMID:15255617
- Adamts16: (TS23, RNA in situ) PMID:21267068; (TS22, RT-PCR) PMID:31748609; 1 more
- H19: (TS22, RT-PCR) PMID:20168089
- Zfpm2: (TS20, RT-PCR) PMID:15533830; (TS21, immunohistochemistry) PMID:21385577; 7 more
- Cyp4b1: (TS28, RT-PCR) PMID:12745259; (TS28, RT-PCR) PMID:15752708
- Rlf: (TS23, RNA in situ); (TS28, western) PMID:25857663
- Cldn14 (claudin 14): (TS22, RNA in situ) PMID:12466854; (TS28, RT-PCR) PMID:12466854
- Acss1: (TS20, RNA in situ); (TS20, RNA in situ) PMID:19334288
- Chaf1b: (TS28, RT-PCR) PMID:12466854; (TS22, RNA in situ) PMID:12466854
- Bkgd: (TS28, knock-in reporter) PMID:24194600
- Adora3: (TS28, RNA in situ) PMID:11749073
- D1Pas1: (TS28, RT-PCR) PMID:16728723; (TS28, knock-in reporter) PMID:24194600
- Ccl27a: (TS23, RNA in situ); (TS28, knock-in reporter) PMID:24194600; 1 more
- Axl: (TS28, RT-PCR); (TS28, knock-in reporter); 2 more
- Ciroz: (TS28, knock-in reporter) PMID:24194600
- St3gal5: (TS28, RT-PCR) PMID:10381338
- Amotl2: (TS21, RT-PCR) PMID:28118982
- Trabd2b: (TS28, northern) PMID:25354456
- Cdc34: (TS28, knock-in reporter) PMID:24194600
- Hsd3b6: (TS21, RT-PCR) PMID:9492048; (TS24, RT-PCR) PMID:9492048; 10 more
- Tesc: (TS24, RT-PCR) PMID:19345287; (TS23, RNA in situ) PMID:19345287; 6 more
- Actrt3 (actin related protein T3): (TS28, knock-in reporter) PMID:24194600
- Cldn11: (TS27, northern) PMID:10919290; (TS23, RT-PCR) PMID:32274496; 9 more
- Adcy1: (TS28, knock-in reporter) PMID:24194600
- Cnot4: (TS23, RNA in situ)
- Fzd8: (TS28, RT-PCR); (TS28, knock-in reporter)
- Hccs: (TS28, RT-PCR)
- Dcakd: (TS28, knock-in reporter) PMID:24194600
- C1ql3: (TS28, RT-PCR) PMID:20525073; (TS28, RT-PCR) PMID:21378161
- Unc119b: (TS28, knock-in reporter) PMID:24194600
- Csnk1g2 (casein kinase 1, gamma 2): (TS23, RNA in situ)
- Zfp655: (TS23, RNA in situ)
- Zfp689: (TS28, knock-in reporter) PMID:24194600; (TS23, RNA in situ)
- DXHXS423: (TS28, northern) PMID:7757076
- Hap1: (TS28, knock-in reporter) PMID:24194600; (TS28, northern) PMID:10713390
- Nr2c2: (TS21, RT-PCR) PMID:25142465; (TS23, RNA in situ); 4 more
- Mt2: (TS28, RT-PCR) PMID:27914912
- Laptm5: (TS28, RT-PCR)
- Wnt3a (WNT family member 3A): (TS27, RT-PCR) PMID:17055474; (TS23, RT-PCR) PMID:17055474; 3 more
- Mageb2: (TS28, RT-PCR) PMID:7590750
- Whamm: (TS28, knock-in reporter) PMID:24194600
- Smndc1: (TS23, RNA in situ)
- Cadm1: (TS28, immunohistochemistry) PMID:16382161
- Pramel3a: (TS28, RT-PCR) PMID:21079677
- Axin1: (TS28, northern) PMID:9230313
- Tab1: (TS23, RNA in situ)
- Fam20a: (TS28, knock-in reporter) PMID:24194600
- Efs: (TS28, RT-PCR)
- Neurod2: (TS23, RNA in situ)
- Cdc50b: (TS28, knock-in reporter) PMID:24194600
- Flywch2: (TS28, knock-in reporter) PMID:24194600
- Mettl21c: (TS28, knock-in reporter) PMID:24194600
- Evx1: (TS23, RNA in situ)
- Mir194-2: (TS28, RT-PCR) PMID:17597072
- Haao: (TS28, knock-in reporter) PMID:24194600
- Neo1: (TS28, RT-PCR) PMID:9264410
- Brd1: (TS28, RT-PCR) PMID:26677226; (TS23, RNA in situ)
- Megf10: (TS28, RT-PCR) PMID:17643423
- Atxn3: (TS28, immunohistochemistry) PMID:15233999; (TS28, western) PMID:15233999
- Klf3 (Kruppel-like transcription factor 3 (basic)): (TS23, RNA in situ); (TS28, RT-PCR)
- Sigmar1: (TS28, northern) PMID:14622179; (TS23, RNA in situ); 1 more
- Cdc5l: (TS23, RNA in situ)
- C1ql2: (TS28, RT-PCR) PMID:20525073
- Ttc3: (TS28, RT-PCR) PMID:12466854; (TS28, RT-PCR) PMID:9603993; 2 more
- Zbtb8b: (TS23, RNA in situ)
- Zranb1: (TS23, RNA in situ)
- Mrps17 (mitochondrial ribosomal protein S17): (TS28, RT-PCR) PMID:32987154
- Cnr1: (TS28, knock-in reporter) PMID:24194600; (TS28, RT-PCR)
- Bag1: (TS28, RT-PCR)
- Zfp111: (TS28, knock-in reporter) PMID:24194600
- Dsg2: (TS28, knock-in reporter) PMID:24194600; (TS28, RT-PCR) PMID:12787123
- Sumo3: (TS28, RT-PCR) PMID:12466854
- S100a6: (TS28, knock-in reporter) PMID:24194600; (TS21, immunohistochemistry) PMID:16127703
- Ccdc28a: (TS28, knock-in reporter) PMID:24194600
- C8b: (TS28, knock-in reporter) PMID:24194600
- Ezh1: (TS21, RT-PCR) PMID:28254491; (TS23, RNA in situ); 4 more
- Cryaa: (TS22, RNA in situ) PMID:12466854
- Lhfpl6: (TS28, RT-PCR) PMID:26964900
- Plppr1: (TS28, RT-PCR) PMID:23506325
- Tmprss2: (TS28, RT-PCR) PMID:16428450; (TS28, RT-PCR) PMID:20152175
- Icosl (icos ligand): (TS28, northern) PMID:10657606; (TS28, northern) PMID:11390480
- Zfp472: (TS23, RNA in situ)
- Brcc3: (TS23, RNA in situ)
- Fitm2: (TS28, knock-in reporter) PMID:24194600
- Med24: (TS28, northern) PMID:12093747; (TS23, RNA in situ)
- Rilpl1: (TS28, knock-in reporter) PMID:24194600
- Pot1a: (TS28, RT-PCR) PMID:16839877; (TS28, RT-PCR) PMID:16839876
- Dido1: (TS28, northern) PMID:10393935
- Jmjd8: (TS28, knock-in reporter) PMID:24194600
- Dusp9: (TS28, western) PMID:16135819; (TS23, RNA in situ)
- Mir183: (TS21, RT-PCR) PMID:23946534
- Cep83: (TS20, RT-PCR) PMID:22844512; (TS21, RNA in situ); 2 more
- Ecscr: (TS28, knock-in reporter) PMID:24194600; (TS28, RT-PCR) PMID:19416853; 1 more
- Sall1: (TS23, RNA in situ); (TS28, RNase protection) PMID:11231076; 2 more
- Ccm2: (TS27, RT-PCR) PMID:26386873; (TS28, RT-PCR) PMID:26386873
- D11Pas28: (TS28, RT-PCR) PMID:12383505
- Get1: (TS28, RT-PCR) PMID:12466854; (TS28, knock-in reporter) PMID:24194600
- Gstm7: (TS23, RNA in situ) PMID:21267068
- Glrx3: (TS28, northern) PMID:21575136
- Pde3b: (TS28, knock-in reporter) PMID:24194600
- Adam20: (TS28, knock-in reporter) PMID:24194600
- Cmpk2: (TS28, knock-in reporter) PMID:24194600
- Rnf149: (TS23, RNA in situ)
- Ift172: (TS28, knock-in reporter) PMID:24194600
- Lrp10: (TS23, RNA in situ)
- Skint10: (TS28, RT-PCR) PMID:18408721
- Igfbp3: (TS28, knock-in reporter) PMID:24194600
- Grm1: (TS28, RT-PCR)
- Pde4c: (TS28, knock-in reporter) PMID:24194600
- Ddx4: (TS28, western) PMID:23229519; (TS28, western) PMID:19345099; 64 more
- Zfp583: (TS23, RNA in situ)
- AA465934: (TS28, RT-PCR) PMID:12383505
- Flrt1: (TS28, northern) PMID:16872596
- Cdkal1 (CDK5 regulatory subunit associated protein 1-like 1): (TS26, RT-PCR) PMID:17332066; (TS24, RT-PCR) PMID:17332066; 2 more
- Tpp1: (TS28, knock-in reporter); (TS28, RT-PCR)
- Slc39a3: (TS28, northern) PMID:14525987
- Ncoa4: (TS28, RT-PCR) PMID:20354146; (TS23, RNA in situ); 1 more
- Cxcl17 (C-X-C motif chemokine ligand 17): (TS28, knock-in reporter) PMID:24194600
- Plscr3 (phospholipid scramblase 3): (TS28, knock-in reporter) PMID:24194600
- H2-Q5: (TS28, RT-PCR) PMID:18416856; (TS28, northern) PMID:8429526
- Alms1: (TS28, knock-in reporter) PMID:24194600
- Cnot8: (TS23, RNA in situ); (TS28, western) PMID:21741365
- Cux1: (TS23, RNA in situ)
- Timd6: (TS28, knock-in reporter) PMID:24194600
- Clec3b: (TS28, knock-in reporter) PMID:24194600
- Cers1: (TS28, knock-in reporter) PMID:24194600
- Aard: (TS21, RNA in situ) PMID:19334288; (TS21, RNA in situ); 18 more
- Tsc2: (TS28, northern) PMID:8777431
- Tex261: (TS23, RNA in situ) PMID:21267068
- Mest: (TS22, RT-PCR) PMID:20168089
- Wnt5a: (TS23, RNA in situ); (TS26, RT-PCR) PMID:17332066; 12 more
- Gprc5a: (TS28, northern) PMID:15677768
- Evx2: (TS23, RNA in situ)
- Nrg3 (neuregulin 3): (TS28, northern) PMID:9275162
- Lhx6: (TS23, RNA in situ); (TS28, knock-in reporter) PMID:24194600
- Grin2b: (TS28, RT-PCR); (TS28, knock-in reporter) PMID:24194600
- Yaf2: (TS23, RNA in situ)
- Ggnbp1 (gametogenetin binding protein 1): (TS28, knock-in reporter) PMID:24194600
- Ccr9: (TS28, northern) PMID:10229797
- Zfp382: (TS23, RNA in situ)
- Eif5: (TS23, RNA in situ)
- Fam161a: (TS28, knock-in reporter) PMID:24194600
- Plrg1: (TS28, northern) PMID:19307306
- Def8: (TS28, northern) PMID:10460589
- Myo9a: (TS28, northern) PMID:10409426
- Onecut3: (TS23, RNA in situ)
- Nampt: (TS20, RNA in situ); (TS28, knock-in reporter) PMID:24194600
- Scrib: (TS22, RNA in situ) PMID:12499390
- Ccnb3: (TS28, RT-PCR) PMID:29329290
- Lama5: (TS28, knock-in reporter) PMID:24194600
- Tlk1 (tousled-like kinase 1): (TS28, knock-in reporter) PMID:24194600
- Pitx3: (TS23, RNA in situ); (TS28, knock-in reporter) PMID:24194600
- Plcb3: (TS23, RNA in situ)
- Tmem256: (TS28, knock-in reporter) PMID:24194600
- Tmem64: (TS23, RNA in situ) PMID:21267068
- Dnaaf5 (dynein, axonemal assembly factor 5): (TS28, RT-PCR) PMID:31107948
- Ankrd54: (TS28, northern) PMID:19064729
- Parn: (TS23, RNA in situ)
- Nfkb2 (nuclear factor of kappa light polypeptide gene enhancer in B cells 2, p49/p100): (TS23, RNA in situ)
- Cog2: (TS23, RNA in situ)
- Lyplal1: (TS28, knock-in reporter) PMID:24194600
- Ca4: (TS28, knock-in reporter) PMID:24194600
- Galp: (TS28, knock-in reporter) PMID:24194600
- Slc6a20b: (TS21, RNA in situ) PMID:19334288; (TS21, RNA in situ)
- Chmp3: (TS28, knock-in reporter) PMID:24194600
- Grin3a: (TS28, knock-in reporter) PMID:24194600
- Septin10: (TS28, RT-PCR) PMID:22575789
- Scg2: (TS28, knock-in reporter) PMID:24194600; (TS28, RT-PCR)
- Ivl (involucrin): (TS28, knock-in reporter) PMID:24194600
- Carhsp1: (TS20, RNA in situ)
- Nup133 (nucleoporin 133): (TS28, knock-in reporter) PMID:24194600
- Zfp64: (TS28, RT-PCR) PMID:18430783
- Tmem174: (TS20, RT-PCR) PMID:22844512; (TS21, RT-PCR) PMID:22844512
- Zbtb44: (TS23, RNA in situ)
- Retnla (resistin like alpha): (TS28, northern) PMID:11209052
- Hlx: (TS28, RNase protection) PMID:1672660
- Pkp4: (TS28, knock-in reporter) PMID:24194600
- Gpr20 (G protein-coupled receptor 20): (TS28, knock-in reporter) PMID:24194600
- Arid5b: (TS23, RNA in situ)
- Tcea1: (TS28, northern) PMID:9685180; (TS28, RT-PCR) PMID:23169579
- Trim50: (TS28, RT-PCR) PMID:26025256; (TS28, knock-in reporter) PMID:24194600
- Kctd13: (TS28, western) PMID:36196997
- Osbpl1a: (TS28, RT-PCR) PMID:12215260
- Tbx20: (TS23, RNA in situ)
- Bfar: (TS28, RT-PCR) PMID:34175335
- Tgfb2: (TS20, RNA in situ); (TS28, northern) PMID:2797004; 1 more
- Cryge: (TS28, knock-in reporter) PMID:24194600
- Trim34b: (TS23, RNA in situ)
- Mrpl45: (TS28, RT-PCR) PMID:32987154
- Tada1: (TS28, knock-in reporter) PMID:24194600
- Zfp90: (TS28, RT-PCR) PMID:7576184; (TS23, RNA in situ)
- Lamc2: (TS28, RT-PCR) PMID:10805082
- Acr: (TS28, northern) PMID:13129914; (TS28, northern) PMID:19520787; 1 more
- Lvrn (laeverin): (TS28, RT-PCR) PMID:30745494
- Gins1: (TS28, RT-PCR) PMID:16287864; (TS28, northern) PMID:16287864
- Mt1 (metallothionein 1): (TS28, RT-PCR) PMID:27914912
- Cgn: (TS28, knock-in reporter) PMID:24194600
- Hemk2: (TS28, RT-PCR) PMID:12466854
- Map3k5: (TS22, RNA in situ) PMID:17602894; (TS28, northern) PMID:9367868
- Septin3: (TS28, northern) PMID:10446280; (TS28, RT-PCR) PMID:22575789
- Sos2: (TS28, northern) PMID:1631150
- Got1: (TS28, knock-in reporter) PMID:24194600
- Dntt (deoxynucleotidyltransferase, terminal): (TS28, knock-in reporter) PMID:24194600
- Fgf8: (TS28, knock-in reporter) PMID:24194600; (TS28, northern) PMID:7761105; 1 more
- Stk32c: (TS28, knock-in reporter) PMID:24194600
- Dnaaf3 (dynein, axonemal assembly factor 3): (TS28, western) PMID:24421334; (TS28, RT-PCR) PMID:31107948
- Cep250: (TS28, RT-PCR); (TS28, RT-PCR) PMID:19117032
- Mrpl34 (mitochondrial ribosomal protein L34): (TS28, RT-PCR) PMID:32987154
- Phyhip (phytanoyl-CoA hydroxylase interacting protein): (TS28, northern) PMID:10686344
- Ubr1: (TS28, northern) PMID:10805755; (TS28, northern) PMID:9653112
- Tdrd5: (TS25, RNA in situ) PMID:15465492; (TS20, RNA in situ) PMID:15465492; 7 more
- Bclaf1: (TS28, knock-in reporter) PMID:24194600
- Fermt3: (TS28, knock-in reporter) PMID:24194600; (TS28, RT-PCR) PMID:16876785
- Abhd8: (TS28, knock-in reporter) PMID:24194600
- Srp9: (TS28, knock-in reporter) PMID:24194600
- Prickle1 (prickle planar cell polarity protein 1): (TS28, RT-PCR) PMID:17868671
- St7l: (TS28, RT-PCR) PMID:12060862
- Gtf2ird1: (TS23, immunohistochemistry) PMID:12971990; (TS28, northern) PMID:10861001; 5 more
- Rtl4: (TS28, RT-PCR) PMID:15716091; (TS28, RT-PCR) PMID:26402067
- Stc2: (TS23, RNA in situ) PMID:21267068
- Zfyve27 (zinc finger, FYVE domain containing 27): (TS23, RNA in situ)
- Slc16a1: (TS23, RNA in situ) PMID:21267068
- Exosc4: (TS28, RT-PCR) PMID:37940010
- Flt3l: (TS28, northern) PMID:8145851
- Zfp276: (TS23, RNA in situ)
- Bach2: (TS23, RNA in situ)
- Skint9: (TS28, RT-PCR) PMID:18408721
- Bex1 (brain expressed X-linked 1): (TS28, northern) PMID:10072429; (TS21, RT-PCR) PMID:25143383; 1 more
- Slc27a3: (TS28, northern) PMID:9671728
- Scamp5: (TS28, knock-in reporter) PMID:24194600
- Atf7: (TS28, knock-in reporter) PMID:24194600; (TS23, RNA in situ)
- Bcam: (TS28, northern) PMID:10630290
- Cit: (TS28, northern) PMID:8543060
- Lrpprc (leucine-rich PPR-motif containing): (TS28, northern) PMID:12071956
- Ncoa7: (TS28, RT-PCR) PMID:26668325; (TS28, knock-in reporter) PMID:24194600
- Adcy3: (TS28, RT-PCR); (TS28, knock-in reporter)
- Cx3cr1: (TS23, RNA in situ)
- Apbb1ip: (TS28, northern) PMID:9407065
- Nme3: (TS28, northern) PMID:12383506
- Tollip: (TS23, RNA in situ)
- Inhba: (TS22, RT-PCR) PMID:32274496; (TS22, RT-PCR) PMID:30067986; 6 more
- Arhgef2: (TS28, northern) PMID:12799088
- Cacnb3: (TS28, RT-PCR)
- Srsf10: (TS28, western) PMID:17427975; (TS26, western) PMID:17427975; 3 more
- Dbr1: (TS28, knock-in reporter) PMID:24194600

Identifier: EMAPA:17972
Parent terms: is a gonad; is a organ; is a male reproductive gland or organ; part of male reproductive system
Child terms with annotated genes: mediastinum testis (3); rete testis (27); seminiferous cord (806); interstitium of the testis (307); tunica albuginea of testis (18); primary sex cord (928); developing vasculature of testis (56); vasculature of testis (26); seminiferous tubule (775); testis cortical region (7); testis medullary region (6); testis mesenchyme (48); testis epithelium (83)
